Organism: Homo sapiens
Source: Enrichr library Rare Diseases AutoRIF ARCHS4 Predictions
Set type: genes associated with a disease
Resource: https://amp.pharm.mssm.edu/geneshot/

Genes (200):
IL17RA, LNPEP, SMG1, ITM2B, PSTPIP1, TECPR1, TRIM22, DGKA, BTG1, GIMAP6, IQSEC1, DYSF, DOCK2, PTPRC, ECHDC2, PPP1R16B, NHSL2, TAGAP, ZEB2, UNC80, ADCY7, ATM, NCOA1, ARHGAP25, PPP1R12B,
SLC12A6, IKZF1, KAT2B, ALPK1, RNF213, LRCH4, SYNE1, TIGD1, ASPA, PTK2B, SLFN5, AKAP13, ARHGAP30, MYCBP2, MLLT6, HECTD4, JAK3, ITPKB, AC013264.1, HLA-E, CACNA1I, RASSF5, VPS13D, ACAP1, RASSF2,
CCDC69, RASA3, MECP2, ABCA6, PRKCH, MACF1, NCKAP1L, MYO1F, TRANK1, SASH3, ARHGAP45, SELPLG, CELF2, PIK3IP1, STAT5B, TRAF3IP3, NLRC5, IL16, XAF1, STAT6, FYB1, KLF13, CDC42SE1, LCP2, CORO1A,
SIK3, SNRK, HDAC4, CAMK1D, BLTP1, OPTN, CBX7, ACOT11, HCLS1, SORL1, ARHGEF6, JAML, GIMAP5, FMNL1, TMEM182, KLRD1, GIMAP8, GPR155, ARHGEF1, RASAL3, AKNA, ETS1, TNFRSF25, STK4, MX2,
INTU, CCDC125, RBM5, ARHGAP9, SMARCA2, BTN3A1, ITK, ADAMTSL3, SSH2, RBL2, TCF7, IL10RA, TXNIP, NIBAN1, CH17-472G23.4, NLRP1, MARF1, CCDC88B, FRY, CYTH4, IL7R, HECA, CD3E, NLRC3, PAG1,
EVL, EZH1, WIPF1, AAK1, KIAA0513, CYLD, CREBRF, CALCOCO1, FGD3, TMEM63A, BTN3A3, MYLK3, ATP9B, FAM228B, PIK3CD, FRK, LCP1, SZT2, RIPOR2, CYFIP2, SPOCK2, HIVEP2, TMC8, VPS13C, SYNPO,
PDE4DIP, SULT1B1, INPP4A, SUN2, CAMTA2, PCSK7, TEP1, CAMK4, ARHGAP26, GVINP1, RPAP2, YPEL3, SPG11, MIPOL1, APOL6, UTRN, ATP8A1, PCNX1, ATXN7, SYNE3, SP100, HERC1, ANKRD44, KIAA1328, DDHD1,
TBC1D10C, ITGAL, CYTH1, ADGRE5, PLCB2, RNF166, CYB5R4, PSD4, CLN5, SLFN12L, PBXIP1, FAM241A, PLEKHM1P1, CFLAR, ACSL6, HELB, DOCK10, IPCEF1, SMAP2, PLEKHM1, ADGRE2, PDE3B, MBNL1, RASGRP2, MYORG

Gene set: 16p11.2 deletion syndrome
